Compound: caffeine
Species: Homo sapiens
Database: DSigDB
Evidence: ChEMBL activity

Targets (5):
- CYP1A2 (cytochrome P450 family 1 subfamily A member 2)
- CYP3A4 (cytochrome P450 family 3 subfamily A member 4)
- CYP2C19 (cytochrome P450 family 2 subfamily C member 19)
- CYP2C9 (cytochrome P450 family 2 subfamily C member 9)
- CYP2D6 (cytochrome P450 family 2 subfamily D member 6 (gene/pseudogene))
